Organism: Caenorhabditis elegans
Source: WormEnrichr library Anatomic Associations WormBase 2018
Set type: genes associated with an anatomical structure

Genes (27):
- unc-45 (UNC-45/Cro1/She4 central domain-containing protein)
- cln-3.1 (Battenin)
- egl-5 (Homeobox protein egl-5)
- unc-68 (Ryanodine receptor)
- ceh-13 (Homeobox protein ceh-13)
- etr-1 (RRM domain-containing protein)
- plx-1 (Sema domain-containing protein)
- rcan-1 (Calcipressin-like protein)
- cwn-1 (Protein Wnt-1)
- gsa-1 (Guanine nucleotide-binding protein G(s) subunit alpha)
- lev-11 (Levamisole resistant protein 11;Tropomyosin;Tropomyosin isoforms a/b/d/f;Tropomyosin isoforms c/e)
- tni-3 (Troponin I 3)
- unc-63 (Acetylcholine receptor subunit alpha-type unc-63)
- cdc-25.2 (M-phase inducer phosphatase;M-phase inducer phosphatase cdc-25.2)
- unc-53 (Adapter protein unc-53;Calponin-homology (CH) domain-containing protein)
- itr-1 (Inositol 1,4,5-trisphosphate receptor itr-1)
- ace-1 (Acetylcholinesterase 1)
- egl-8 (1-phosphatidylinositol 4,5-bisphosphate phosphodiesterase;1-phosphatidylinositol 4,5-bisphosphate phosphodiesterase beta egl-8;Phosphoinositide phospholipase C)
- ser-2 (G-protein coupled receptors family 1 profile domain-containing protein;Tyramine receptor Ser-2)
- lin-39 (Homeobox protein lin-39)
- shl-1 (BTB domain-containing protein)
- smp-1 (Sema domain-containing protein;Semaphorin-1A)
- goa-1 (Guanine nucleotide-binding protein G(o) subunit alpha)
- unc-27 (Troponin I 2)
- unc-38 (Acetylcholine receptor subunit alpha-type unc-38)
- ten-1 (EGF-like domain-containing protein;Teneurin-1;Tox-GHH domain-containing protein)
- ncs-4 (EF-hand domain-containing protein)

Gene list: diagonal muscle(WBbt:0005815)
